RP1-122K4.2
Homo sapiens, miEAA, NPInter mature

microRNAs (2):
- hsa-miR-495-3p
- hsa-miR-5688
